Organism: Homo sapiens
Source: Harmonizome dataset NURSA Protein Complexes
Set type: protein complex
Association: protein-protein complex associations by identification of protein in complex recovered using IP-MS
Measurement: protein complex by immuno-precipitation followed by mass spectrometry

Genes (255):
ACTC1 ACTL8 ALYREF API5 BCAS2 BRIX1 C1orf35 CCAR1 CCDC158 CCNA1 CD2BP2 CDC5L CFAP20 CHERP CHLSN CPSF1 CPSF6 CPSF7 CRTAP DDX17 DDX21 DDX23 DDX39A DDX3X DDX3Y
DDX42 DDX46 DDX5 DHX15 DHX38 DHX9 DIMT1 DNAJC8 DSP EBNA1BP2 EFTUD2 EIF4A2 EIF4A3 ELAVL1 EWSR1 EXOSC4 EXOSC8 FAM76B FIP1L1 FNBP4 FUS GTF2I H1-1 H1-10 H1-3
HMBOX1 HNRNPA0 HNRNPA1 HNRNPA2B1 HNRNPA3 HNRNPAB HNRNPC HNRNPD HNRNPF HNRNPH1 HNRNPH2 HNRNPH3 HNRNPK HNRNPM HNRNPU HNRNPUL1 HSP90AB1 HSPA1B HSPA5 HSPA8 HSPB1 IK ILF2 ILF3 IQGAP1
KHDRBS1 KPNA2 LUC7L LUC7L2 LUC7L3 MRTO4 MTA2 MYL9 NACA NCOA5 NHP2 NONO NOP16 NPM1 NUCLEOLIN NUDT21 NUMA1 P3H1 PARP1 PAXBP1 PCBP1 PCBP2 PDCD6 PLRG1 PNO1
POLDIP3 PPIB PPIH PRDX6 PRP4K PRPF19 PRPF3 PRPF31 PRPF38A PRPF4 PRPF40A PRPF6 PRPF8 PRX PSPC1 PTBP1 PTPRS PUF60 RACK1 RBM10 RBM14 RBM15 RBM17 RBM39 RBM4
RBM42 RBM6 RBMX RBMXL1 RFC4 RFC5 RNPS1 RPL10 RPL10A RPL11 RPL12 RPL13 RPL13A RPL14 RPL15 RPL17P39 RPL18 RPL18A RPL18P4 RPL19 RPL21 RPL23A RPL24 RPL26 RPL26L1
RPL27A RPL28 RPL29 RPL3 RPL32 RPL4 RPL5 RPL6 RPL7 RPL7A RPL8 RPL9 RPLP0 RPLP1 RPLP2 RPS10 RPS11 RPS13 RPS14 RPS15 RPS15A RPS17 RPS18 RPS19 RPS2
RPS23 RPS3 RPS3A RPS4X RPS4Y1 RPS5 RPS6 RPS7 RPS8 RPS9 RPSA RRM2 RSRC1 SAP30BP SART1 SERBP1 SF1 SF3A1 SF3A2 SF3A3 SF3B1 SF3B2 SF3B3 SF3B4 SFPQ
SFSWAP SHC1 SMNDC1 SMU1 SNRNP200 SNRNP27 SNRNP40 SNRPA SNRPA1 SNRPB2 SNRPC SNRPD1 SNRPD2 SNRPD3 SNRPE SNRPF SNRPN SRRM1 SRSF1 SRSF2 SRSF3 SRSF7 STEEP1 SUGP1 TAF15
TARDBP TFIP11 THRAP3 TIA1 TOE1 TOP2A TRIM27 TRIP13 TSLIG3A TUBA1B TUBA3E TUBB TUBB4B U2AF1 U2AF2 U2SURP UBE2S USP39 USP7 VIM VIRMA WDR82 WTAP YBX1 YLPM1
ZC3H13 ZC3HAV1 ZCRB1 ZGPAT ZRANB2

Gene set: RET (RET)
